cellular response to interleukin-11
Sus scrofa, Gene Ontology annotations

Any process that results in a change in state or activity of a cell (in terms of movement, secretion, enzyme production, gene expression, etc.) as a result of an interleukin-11 stimulus.

Identifier: GO:0071348
Synonyms: cellular response to IL-11
Parent terms: is a response to interleukin-11; is a cellular response to cytokine stimulus
Aspect: biological process
Evidence codes: IEA electronic annotation

Genes annotated directly (1):
- SBNO2 (strawberry notch homolog 2): involved in, IEA
